Organism: Homo sapiens
Source: Enrichr library Jensen COMPARTMENTS
Set type: proteins located in a subcellular compartment
Resource: http://compartments.jensenlab.org/

Genes (69):
AKR1B10, ANGPTL7, ANOS1, BAG6, BATF, BMP6, CAGE1, CASP1, CCL7, CD151, CDKN2B, CERS4, CLPB, CTSA, CYP27B1, DDX4, EEF1A2, EIPR1, EMP3, ESR1, ESR2, ETFA, GP5, GP6, HCP5,
HDAC11, HRC, IL1B, IPMK, LAP3, LOXL1, LRPAP1, MAP4K5, MEFV, MIXL1, NCAPD3, NLRC4, PDP1, PGAP1, PGLYRP2, PHC3, PNPT1, POU3F1, PPIP5K2, PRKAR1A, RAG2, RASL12, RHOA, SCIN, SCN9A,
SDSL, SEL1L, SENP6, SENP7, SERINC1, SERINC2, SERINC3, SMOX, SNORD81, SPI1, TFCP2, TLE1, TLE4, TLE5, TLX1NB, TP63, TSSK1B, VASH1, VIPR1

Gene set: Type VI protein secretion system complex
